Organism: Homo sapiens
Source: Orphanet rare diseases and associated genes

Associated genes (1):
- PIGN (phosphatidylinositol glycan anchor biosynthesis class N): disease-causing germline mutation(s), PMID:21493957

Disease: Multiple congenital anomalies-hypotonia-seizures syndrome
A rare, genetic, multiple congenital anomalies/dysmorphic syndrome characterized by severe global developmental delay, hypotonia, and early-onset seizures, associated with multiple congenital anomalies, such as cardiac (e.g. patent foramen ovale, atrial septal defect, patent ductus arteriosus), genitourinary (i.e. hydrocele, renal collecting system dilatation, hydroureter, hydronephrosis, hypertrophic trabecular urinary bladder) and gastrointestinal abnormalities (including gastroesophageal reflux, anal stenosis, imperforate anus, ano-vestibular fistula), as well as facial dysmorphism which includes coarse facies, a prominent occiput, bitemporal narrowing, epicanthal folds, hypertelorism, nystagmus/strabismus/wandering eyes, low-set, large ears with auricle abnormalities, depressed nasal bridge, upturned nose, long philtrum, large, open mouth with thin lips, high-arched palate, and micro/retrognathia.
Identifier: ORPHA:280633
Parent terms: is a Congenital disorder of glycosylation with developmental anomaly; is a Multiple congenital anomalies/dysmorphic syndrome-intellectual disability; is a Disorder of glycosphingolipid and glycosylphosphatidylinositol anchor glycosylation; is a Congenital disorder of glycosylation with epilepsy as a major feature; is a Genetic multiple congenital anomalies/dysmorphic syndrome-intellectual disability
